Organism: Homo sapiens
Source: ChEA3 tissue library, colon
Content: genes co-expressed with the factor in samples of this tissue

Co-expressed genes (300):
KDM4C, MON2, DDX17, ZNF700, SPG11, ATG14, PNISR, RCOR3, DMTF1, SENP6, HEATR5B, RALGAPA1, OFD1, ZNF33A, GOLGA8N, NCOA2, TIA1, DYRK1A, RC3H1, GPBP1L1, PPM1A, SOS2, REV1, DOCK5, ABCA5,
BCL2, MYSM1, HP1BP3, ZNF292, VPS8, ANAPC4, DMXL2, ATG2B, KDM7A, RBL2, RP11-488L18.4, ATAD2B, BLTP1, MED23, SMCHD1, PHF3, FAM135A, MARF1, RABGAP1L, SYNE2, AKAP13, NKTR, DMXL1, MBNL1, ACAP2,
SEPSECS, UBR2, VPS13D, SETDB2, FAM13B, XRN1, FRYL, LYST, PLCL2, MORC3, ATP8A1, EPS15, ZNF780B, NAIP, RSBN1, ZNF91, ATXN7, ZFC3H1, MTMR3, CLK4, ANKRD12, NR2C2, ZNF407, TMEM168, KMT2C,
AKAP9, CNST, CFAP44, BTAF1, VPS13A, GSAP, ARAP2, SNX13, PCM1, NPIPB4, TMEM131, LNPEP, SMAD4, CASD1, CCDC66, PCF11, INPP4A, UBN2, PHYKPL, SMG1, VPS13C, LRBA, ZZEF1, CENPC, PHKB,
MLH3, CHD9, USP34, CAB39, ALG13, PWWP2A, NEMF, ZDHHC21, CRYBG3, NSD3, CDK13, MYO9A, CCDC14, ZNF440, KMT5B, DEPDC5, VPS50, DIP2A, STK38, INO80D, BRD10, DICER1, SMG1P3, HERC1, RP11-631M6.3,
BRAF, CYP4V2, INTS6L, AHSA2P, TEP1, SETX, PAG1, CEPT1, NBPF10, ZNF451, SIPA1L2, SP3, SUDS3, PIKFYVE, EXOC1, HECTD4, CMAHP, DNAJB14, ZNF266, ZMYM6, N4BP2L2, BICRAL, ZBTB1, RSRP1, SLC41A2,
TRAPPC11, UBR1, RALGPS2, ANKRD13A, SMG1P5, ARID2, DNAH1, HECA, TRIM52, WDR7, ZNF782, VPS36, SPATA13, RASA2, SECISBP2, OGA, MIER1, CGGBP1, CEP192, USP15, CNTRL, JMJD1C, RAPGEF6, SACM1L, PPP4R3A,
BAZ2B, TDRD3, ATM, AGO4, PTAR1, BIRC6, KMT2E, MKRN1, NAPEPLD, VPS4B, PHIP, PBRM1, VPS13B, MTMR10, ZNF217, STK17B, CNOT2, NCOR1, IGIP, NCBP3, SLF2, ATOSA, ANKRD10, ZFP62, FAM120B,
SMARCA2, NBPF14, CCDC93, TRIM33, FBXO3, ZNF789, APPL1, ZNF460, CEP85L, MAP3K2, STEAP2, ANK3, RP11-274B21.1, ASH1L, SMG1P1, SCAF8, SULT1B1, ZFYVE26, DGKA, ZRANB2, SF3B1, CEP350, ZNF12, BRWD1, SPDYE16,
C2CD5, FNBP4, CLK1, MBOAT1, TUT7, FAM117B, ALMS1, DYRK2, ERBIN, HACD4, ERCC5, VWA8, ZNF654, ZNF644, ZFX, SLC35E2B, CAST, TTC3, BOD1L1, DOP1A, KDM6A, TMEM14EP, GOLGA3, HEATR5A, PDCD6IP,
LRRFIP2, NBPF11, MICAL3, KIDINS220, SLC17A4, UTRN, TSC1, NCOA4, ZNF75D, DST, ANGEL2, RALGPS1, RAVER2, NR3C2, ZNF33B, GTF2IRD2B, PRR14L, DSC2, POLI, FAM8A1, ZNF44, SMC5, PARP8, KANSL1, HCFC2,
NPHP3, AC240274.1, TRAPPC10, FASTKD1, KTN1, EEIG2, PDE7A, MEF2A, FBXL4, ACOX1, GAB1, ZNF776, ZNF117, AFF1, GPRIN3, MTMR11, N4BP2L1, SATB1, ZSWIM6, SLC35A3, NBPF9, PLEKHH1, PLCE1, RNF19A, KIF16B

Transcription factor: ZNF655 (zinc finger protein 655)
